GO term: hydroxymethylglutaryl-CoA synthase activity
Species: Nakaseomyces glabratus CBS 138
Database: Gene Ontology annotations
Description: Catalysis of the reaction: acetoacetyl-CoA + acetyl-CoA + H2O = (S)-3-hydroxy-3-methylglutaryl-CoA + CoA + H+.
Identifier: GO:0004421
Parent terms: is a acyltransferase activity, acyl groups converted into alkyl on transfer
Aspect: molecular function
Evidence codes: IEA electronic annotation

Genes annotated directly (1):
- ERG13 (hydroxymethylglutaryl-CoA synthase): enables, IEA
